Phenotype: abnormal mitochondrial matrix morphology
Species: Mus musculus
Database: Mouse Genome Informatics, Mammalian Phenotype annotations of single-gene genotypes
Description: any structural anomaly of the gel-like material, with considerable fine structure, that lies in the matrix space, or lumen, of a mitochondrion, and contains the enzymes of the tricarboxylic acid cycle and, in some organisms, the enzymes concerned with fatty acid oxidation
Identifier: MP:0011637
Synonyms: abnormal mitochondrial lumen morphology
Parent terms: is a abnormal mitochondrial morphology

Genes whose perturbation gives this phenotype (9):
- Cluh (clustered mitochondria homolog): Cluh<tm1.2Eir>/Cluh<tm1.2Eir> PMID:28188211
- Chchd2 (coiled-coil-helix-coiled-coil-helix domain containing 2): Chchd2<tm1Noha>/Chchd2<tm1Noha> PMID:33631794
- Acad8 (acyl-Coenzyme A dehydrogenase family, member 8): Acad8<m1Ytc>/Acad8<m1Ytc> PMID:21659959
- Atp5if1 (ATP synthase inhibitory factor subunit 1): Atp5if1<em1Jpy>/Atp5if1<em1Jpy> PMID:34221868
- Hoxa11os (homeobox A11, opposite strand): Hoxa11os<em1Kaf>/Hoxa11os<em1Kaf> PMID:37494932
- Chchd10 (coiled-coil-helix-coiled-coil-helix domain containing 10): Chchd10<em8Lutzy>/Chchd10<+> PMID:30877432
- Immt (inner membrane protein, mitochondrial): Immt<Gt(AW0256)Wtsi>/Immt<+> PMID:36974636
- Npc1 (NPC intracellular cholesterol transporter 1): Npc1<m1N>/Npc1<m1N> PMID:15644330
- Slc8a1 (solute carrier family 8 (sodium/calcium exchanger), member 1): Slc8a1<tm1Yin>/Slc8a1<tm1Yin> PMID:12781968
